Organism: Homo sapiens
Source: Gene Ontology annotations
Aspect: biological process
Evidence codes: IEA electronic annotation; IMP mutant phenotype; ISS sequence or structural similarity

Genes annotated directly (2):
- ADAM17 (ADAM metallopeptidase domain 17): involved in, IEA; ISS PMID:10433800
- NKX2-5 (NK2 homeobox 5): involved in, IMP PMID:22560297; ISS PMID:8900537

Genes annotated directly: involved in, ISS; IEA (6):
CITED2, FADD, PCID2, PITX2, RIPK3, TCF21

Genes annotated directly: involved in, IEA (4):
- BAP1 (BRCA1 associated deubiquitinase 1)
- NFKBIZ (NFKB inhibitor zeta)
- TRAF3IP2 (TRAF3 interacting protein 2)
- CDH17 (cadherin 17)

GO term: spleen development
The process whose specific outcome is the progression of the spleen over time, from its formation to the mature structure. The spleen is a large vascular lymphatic organ composed of white and red pulp, involved both in hemopoietic and immune system functions.
Identifier: GO:0048536
Parent terms: is a hematopoietic or lymphoid organ development
